Organism: Caenorhabditis elegans
Source: Gene Ontology annotations
Aspect: cellular component
Evidence codes: IDA direct assay; IEA electronic annotation; IPI physical interaction

Genes annotated directly (5):
- popl-5 (Ribonuclease P/MRP protein subunit POP5): part of, IEA
- slfl-3 (Schlafen-like protein 3): part of, IDA PMID:37758951; IPI PMID:37758951
- slfl-4 (Schlafen-like protein 4): part of, IDA PMID:37758951; IPI PMID:37758951
- tofu-1 (Schlafen-like protein 1): part of, IDA PMID:37758951; IPI PMID:37758951
- tofu-2 (Schlafen-like protein 2): part of, IDA PMID:37758951; IPI PMID:37758951

Further genes annotated to more specific terms (16):
tsen-2, rpr-1, Y6B3B.9, pash-1, popl-4, dcr-1, pro-1, rde-4, Y62E10A.24, H35B03.2, tsen-54, popl-1, drsh-1, ZK632.14, Y37E11B.6, mrpr-1

GO term: endoribonuclease complex
A protein complex which is capable of endoribonuclease activity.
Identifier: GO:1902555
Parent terms: is a endonuclease complex
Child terms with annotated genes: ribonuclease MRP complex (6); tRNA-intron endonuclease complex (2); ribonuclease P complex (7); RISC-loading complex (2); Las1 complex (1); rixosome complex (1); ribonuclease III complex (2)
